Set: Drug Induction of Bile Acid Pathway(Homo sapiens)
Species: Homo sapiens
Database: Harmonizome dataset WikiPathways Pathways 2014
Link: http://www.wikipathways.org/instance/WP2289_r78511
Set type: pathway

Genes (17):
CYP7A1, SLC51B, CYP3A4, ABCC4, SLCO1B1, NR1H4, NR1I2, ABCB1, SLC10A1, NR1I3, ABCC3, SLC51A, BAAT, ABCB11, SULT2A1, ABCC2, VDR
